Organism: Homo sapiens
Source: Harmonizome dataset GeneRIF Biological Term Annotations
Set type: biological term
Association: gene-biological term associations from literature-supported statements describing functions of genes
Measurement: association by literature curation

Genes (461):
EP400, HDAC5, NF1, KAT5, PATL1, MIR21, NOTCH1, SMAD4, TGFB1, CSNK2A1, ELAVL1, ITGA5, MRPL13, POU2F3, CC2D1B, SLC39A1, HBB, BAMBI, IKBKB, SIM2, ZBTB47, CARM1, AKT2, MIR204, BMI1,
HIPK2, MIR302A, ZBTB33, MALT1, CASP2, RUNX2, MYC, SOX2, POU5F1, RECK, MIR451A, MIR23A, ZNF268, YY1, HES1, CREB3, ZEB1, GSC, MIR150, ANGPTL1, STAT3, SMAD3, TBX3, PSMD10, RARA,
HNRNPC, FGF2, ITGAL, KLF4, BSG, EIF2S1, SIRT1, BIK, SOX9, AR, PPARG, EZH2, PHLPP1, NR2F1, EGR1, ZBTB38, CDK2, CPSF3, CEBPA, PTPN13, DNMT1, TRIM33, ATF2, HOXD4, KDM2A,
IFRD1, PRDM1, IRF3, PTGS2, PPARD, NELFE, TAL1, VDR, JUP, RASSF1, EIF4EBP1, ZBTB8A, DNAJA3, MIR193B, PAX3, RUNX1, KDM5B, HK2, RETREG1, RUNX3, GSK3B, ME2, CYP2D6, PRF1, MIR432,
BANP, DEFB4A, FGFR1, HIF1A, NFE2L2, PTK2, HDAC2, CREB1, BDP1, RNF20, MAPT, NR1I3, FGF19, ING4, MIR146A, CDH13, CD40, SUFU, RFX5, PPARGC1A, EIF4ENIF1, ASAH1, PODXL, LDLR, DCLK1,
PROP1, ATF3, STAT5B, PCK2, IGF1, HES5, PTPRC, CHI3L1, KSR2, MIR31, PDYN, MIR605, IL33, STUB1, RXRA, PRKCA, CX3CL1, ABL1, ECHS1, SOX3, NR5A1, TRIM22, HOXA10, LMO2, SATB1,
BCL11B, JMJD1C, RNASET2, LEF1, ERF, CXCL8, TP73, GSTA1, CYP7A1, EHMT1, NSD2, ADH5, SPP1, CA2, HSF1, IL6, BHLHE41, SKI, CCND1, ESR1, RSPO1, CD40LG, TH, EMSY, ADIPOQ,
CEBPB, JUN, MITF, CYP11A1, ERCC6, SRY, MAF1, STAT1, SHBG, EP300, TCERG1, SP1, IL18, RELA, MIR503, PTEN, GLS, CCNG2, HMOX1, DLX4, PIAS4, KDM4A, NFKB2, MIR143, ZEB2,
ELK1, SMAD2, IL15, BRCA1, CXCL10, NOC2L, TAF1C, KRAS, XPO1, SOX17, TRPM3, TRAF6, BRCA2, MMP13, DAPK1, NR1I2, CFLAR, MIR17HG, PTBP1, HEXIM1, CDCP1, OVOL2, IRF1, PAX6, CBX7,
MIR155, MTA1, MIR128-1, HTATSF1, NR1H4, COL2A1, SOCS3, ATXN3, DRAP1, LIN28A, FOXA2, MAPK1, ZBTB7A, PEBP1, VEGFA, MIR200C, TCEA1, ID1, SMAD5, AKT3, MAPK8, IFNG, CXADR, IL1B, GPD1L,
ETV4, GLI2, EYA2, CBX3, MRTFA, IRF8, MST1R, MYOG, RHOA, TERT, SMAD1, CREBBP, ERBB2, RB1, CDKN2A, EIF2AK3, HNRNPL, CIC, SENP2, SMC1A, HEY1, E2F6, HMMR, FAS, HOXA11,
FOXO3, GFI1, IRF2BP1, CCND3, NFKB1, ME1, MIR224, MEF2A, PON1, CNOT1, GDF15, CALR, MDM4, FOXM1, PLSCR1, DEFB1, MED28, MIR124-1, SEMA3F, NNMT, IL7, MIR5787, FMR1, CDH1, RBFOX1,
DACH1, PTTG1, HDAC4, MIR138-1, GNRHR, AKT1, EIF4G1, ESCO1, IL17A, MIR199A1, MAPK9, EIF5, E2F1, TP53, TNFAIP8, CBLB, BAX, HNF1B, SAP30, BACH2, MAP3K8, YBX1, SLCO1B3, PLK1, MIR16-1,
ZBTB4, CAB39, ZBTB7B, CCN5, ETS1, SF1, PIAS1, BBC3, PKD2, GSTP1, FBXO32, MBD2, HBP1, PTH, MIR96, PHLPP2, PIAS2, HAMP, PDGFRB, HDAC9, RSF1, SIRT4, PRKACA, UBE2I, PPP1CA,
CAMSAP2, TBX21, MAPK3, CCN2, MZF1, NES, CYP3A4, KLF6, MIR214, APP, ZNF24, PROX1, VTRNA2-1, KDM1A, HNF1A, EGFR, MIR30A, CYP2B6, HTR1A, TGFBR2, AHSG, CELF1, MIR8485, MYBL2, TLE5,
BACH1, RHOB, CDKN1A, EIF4E, SFRP1, FOXL2, SPI1, SUMO1, NCOR1, NPAS2, DUSP1, ANGPTL3, MIR483, POU2F1, HDAC7, ERN2, ESR2, MIR196A1, ITGB3, PHB1, LIN28B, IRS2, BMP7, NANOG, CTNNB1,
MMP1, REST, MAML1, NCOA3, BIRC5, ASXL2, CBFA2T3, SLIT2, POLR1B, WNT1, SNAI1, FANCA, KSR1, MIR210, SALL4, HDAC3, PML, PARP9, MAP3K12, KLF10, TP63, ZNF395, BEND3, MECP2, MIR22,
MMP2, KAT2A, SAFB, LATS2, SALL1, TIA1, PIM1, MDM2, POU3F2, AGO2, TRAF3, FBXW7, TCF7L2, HCRT, NR2F2, KLF11, BCR, CTBP1, SNAI2, MUC5AC, EHMT2, GCSAM, HNF4A, MIR145, MYB,
STAT5A, NR0B2, HMGCR, MCPH1, ID2, SOX4, NR4A2, JDP2, PTGS1, HDAC1, CDKN3

Gene set: represses
